GOBP_CHONDROCYTE_PROLIFERATION
Homo sapiens, MSigDB 2026.2.Hs, GO biological process

chondrocyte proliferation

Exact source: GO:0035988

Members (16):
BMPR1B, BMPR2, CCN3, DDR2, FGFR3, HMGA2, LTF, MIR21, MUSTN1, NPR2, SIRT6, SIX2, SLC26A2, SMAD7, SOX9, STC1
